Gene set: Iron metabolism in placenta(Homo sapiens)
Species: Homo sapiens
Database: Harmonizome dataset WikiPathways Pathways 2014
Link: http://www.wikipathways.org/instance/WP2007_r69751
Set type: pathway

Genes (12):
- ACO1 (aconitase 1)
- FTH1 (ferritin heavy chain 1)
- HAMP (hepcidin antimicrobial peptide)
- HEPHL1 (hephaestin like 1)
- IREB2 (iron responsive element binding protein 2)
- MCOLN1 (mucolipin TRP cation channel 1)
- SLC11A2 (solute carrier family 11 member 2)
- SLC40A1 (solute carrier family 40 member 1)
- STEAP3 (STEAP3 metalloreductase)
- TF (transferrin)
- TFR2 (transferrin receptor 2)
- TFRC (transferrin receptor)
